# MP:0002804 abnormal motor learning

Organism: Mus musculus
Source: Enrichr library MGI Mammalian Phenotype 2017
Set type: genes associated with a phenotype

Genes (40):
Dscam Ip6k3 Rac3 Grid2 Chrna4 Pcp4 Park7 Gjc2 Plat Snord116 Hspb2 Atg4b Als2 Mapt Grm4 Shank3 Fgf9 Nqo2 Atm Nrcam Mecp2 Bcl2l2 Gpr37l1 Zdhhc13 Pex5l
Nrxn1 Dock3 Apod Sst Foxp2 Ca8 Slc24a2 Hcn1 Ddc Mid1 Arl6ip5 Ube3a Unc13c Kntc1 Vim
